Phenotype: increased blood urea nitrogen level
Species: Rattus norvegicus
Database: Rat Genome Database, Mammalian Phenotype annotations
Description: high circulating concentration of nitrogen, in the form of urea; commonly used to measure renal function
Identifier: MP:0005565
Synonyms: increased BUN
Parent terms: is a abnormal blood urea nitrogen level; is a uremia; is a increased circulating urea level

Genes whose perturbation gives this phenotype (15):
- Kcnj16 (potassium inwardly-rectifying channel, subfamily J, member 16): PMID:28931751
- Tmem67 (transmembrane protein 67): PMID:11095650; PMID:15052665
- Gla (galactosidase, alpha): PMID:29979634
- Uox (urate oxidase): PMID:32368418
- Fh (fumarate hydratase): PMID:27556703
- Ren (renin): PMID:21242461
- Nr4a1 (nuclear receptor subfamily 4, group A, member 1): PMID:24722447
- Cftr (CF transmembrane conductance regulator): PMID:24608905
- Ctns (cystinosin, lysosomal cystine transporter): PMID:35695380
- Col4a5 (collagen type IV alpha 5 chain): PMID:34675305
- Kcnj1 (potassium inwardly-rectifying channel, subfamily J, member 1): PMID:23753405
- Adamts13 (ADAM metallopeptidase with thrombospondin type 1 motif, 13): PMID:41915891
- Dpp4 (dipeptidylpeptidase 4): PMID:19327106
- Anks6 (ankyrin repeat and sterile alpha motif domain containing 6): PMID:7933831
- Lepr (leptin receptor): PMID:30278832; PMID:28746409
